Signature: MultipleMyeloma_Gutierrez10_10genes
Species: Homo sapiens
Database: GeneSigDB
Description: Supplementary table 3: List of miRNA target genes which were significantly deregulated in the MM with t(11;14) and whose expression level was inversely correlated with the miRNA expression.  *SAM analysis: Positive d-value indicates up-regulation in MM with t(11;14). q-value is the expected percentage of genes identified by chance. ?Inverse Pearson correlation between the miRNA and the target gene expressions.
Tissue: Multiple Myeloma
Study organism: Human
Platform: Affy HuGene 1_0 st v1
Source paper: PMID 20054351, TableS31

Genes (10):
ARID3B, EDF1, HYPK, JUND, MAP3K11, MKNK2, RPL23A, SESN2, TMEM208, TRAK1
